# chlorothiazide

Organism: Homo sapiens
Source: DSigDB
Evidence: approved drug, PubChem bioassay activity

Targets (2):
- ESR2 (estrogen receptor 2)
- SLC12A3 (solute carrier family 12 member 3)
